Organism: Homo sapiens
Source: ScType database
Tissue: Lung

Expressed markers (11):
- KDR (kinase insert domain receptor)
- CD34 (CD34 molecule)
- EGFL7 (EGF like domain multiple 7)
- EMCN (endomucin)
- VWF (von Willebrand factor)
- ESAM (endothelial cell adhesion molecule)
- MCAM (melanoma cell adhesion molecule)
- FLT1 (fms related receptor tyrosine kinase 1)
- TEK (TEK receptor tyrosine kinase)
- RAMP2 (receptor activity modifying protein 2)
- PECAM1 (platelet and endothelial cell adhesion molecule 1)

Cell type: Endothelial cell, Lung
